# retinitis pigmentosa 35

Organism: Rattus norvegicus
Source: Rat Genome Database disease ontology annotations
Evidence codes: ISO sequence orthology

A retinitis pigmentosa that has material basis in mutation in the SEMA4A gene on chromosome 1q22.

Genes annotated directly (1):
- Sema4a (semaphorin 4A): ISO from CTD; ISO from OMIM; ISO from ClinVar PMID:22956603

Identifier: DOID:0110357
Synonyms: RP35
Parent terms: is a autosomal dominant disease; is a autosomal recessive disease; is a retinitis pigmentosa
